# HSF4 (heat shock transcription factor 4)

Organism: Homo sapiens
Source: ChEA3 tissue library, ovary
Content: genes co-expressed with the factor in samples of this tissue

Co-expressed genes (300):
RAB40AL, SLC66A1, KRTAP5-1, UNC45A, CTD-2228K2.1, RP11-214K3.5, IQSEC2, TRIM31, EEF1DP7, ATXN2L, RP3-407E4.4, CCL17, RP11-360K13.2, RP11-618I10.2, FNTAP1, WDR27, MARK2P13, RP11-286B5.1, CTD-3107M8.1, HMGB1P1, RP11-728L1.1, TCEA1P4, RP11-629O19.1, PRPF38AP2, HMGB3P4,
RP11-621H8.2, HNRNPUP1, MS4A6E, ACTN4P1, RP11-66N5.2, CRYZP2, OSTCP5, TMIGD2, HRC, EIF4A2P1, NFYAP1, RP3-476K8.4, POLG, AC016561.1, IQCF2, NRBF2P4, TEX13A, RP11-589F4.2, SLC47A1P1, RP11-1134I14.2, ESRRAP1, CACTIN, OR7E163P, PEX5, PFN1P8,
AC092641.2, AC002075.3, FARP2, KRTAP5-11, ABCA7, RP3-509I19.1, SCRN2, MRRFP1, UCN, NUMBL, AC006033.22, MED28P7, RP11-723O4.6, CABYR, ENPP7P8, FSCN2, RP11-583F2.1, B3GNT6, RP11-254B13.4, CDH24, RP11-795F19.5, RP11-792A8.1, RP11-337A23.5, GNG3, RP11-536P16.5,
MTND4P14, TRAPPC14, HEPACAM2, TBCAP1, SGSM3, RP11-123K3.4, CH17-39B16.5, MAPK12, GPKOW, MUC2, RP11-47F1.1, AC005102.1, SLC17A8, BRD1, GPR78, LIAS, E4F1, DPY19L1P1, RHBDF1, ANGPTL8, B3GNT9, ALDH3A1, HIP1R, SLC26A6, TRPM4,
HNRNPA1P17, LUZP2, TAF1C, THSD7A, ATP8B3, GTF2IP8, HNRNPKP5, RP3-406A7.5, AC068522.4, MTCO3P21, ALS2CL, TRMT1, HTR7P1, PRLHR, TRERF1, VWC2, ABCB6, ABCA2, UBE2O, NOL3, CALM2P3, OLFML2B, RHOQP1, ZACN, FFAR4,
MAMDC4, OSTCP6, DOCK6, STKLD1, TMEM234, MAPRE3, IAPP, TRIM15, RHBDL1, CELSR3, WHR1, FANCA, SUCLA2P1, DMPK, KRT17P4, NENFP1, MAN2C1, THOP1, DHX38, CLPTM1L, FLYWCH1, ACAD8, GRIN2D, RP11-74K11.1, CEP131,
SH3GL1, TNK2, SAFB2, EML3, TMEM259, RGL3, ZNF80, LRP8, CDK5RAP3, ANKRD11, ACOT1, KREMEN2, BEAN1, RP11-274B21.2, ARHGEF10, CAPN10, UVSSA, XXBAC-BPG32J3.22, BAIAP3, SCN3A, PDLIM7, RP11-358L22.2, RAB24, PICK1, TRIP10,
SOX30, RBM19, RPS7P7, MAP2K7, RP11-219A15.1, GAR1, KIFC2, RFNG, FAM193B, COL7A1, MATCAP1, ARFGAP1, RXRB, OR5P2, ADCK5, TMPRSS11BNL, MTCO1P24, RP11-401E9.3, AL590762.6, KRT8P43, TRMU, SNRNP70, RHPN1, EEF1DP3, PACSIN2,
CARD10, OR51V1, ULK1, SPNS1, PRSS55, GPR137, ARHGEF15, PHRF1, RP11-88E18.1, IP6K1, MLXIP, SPG7, EXOC3L2, RP11-266L9.6, WASH6P, KLHL17, MICALL2, DDX11, NPRL3, HDAC10, PLEKHG6, ADGRA2, RP11-351I21.6, AC069513.1, PLEKHG5,
GALNS, TRADD, TRIM60P19, MINK1, FGF22, IGHMBP2, EXD3, ACAP3, KLC2, JOSD2, HS1BP3, TOP3B, DAPK3, KCNIP2, PIEZO1, NEURL4, TTC7A, RP11-5A19.5, COQ10A, SPSB2, EHBP1L1, TEDC1, STX4, JAG2, TRAPPC12,
TSKU, CLSTN3, LRSAM1, TRABD, LENG8, CKAP2P1, SBNO2, TRPM2, ZNF513, PNPLA2, ZBTB9, STX6, RP11-510I21.1, MGAT5B, CENPT, PRKAR1AP1, LTB4R2, ETFB, SIDT2, CLDN14, HMGB1P10, ASPHD1, HSPA7, PIDD1, ATP8A2P3,
COL28A1, BCAR1, NLGN2, TTLL3, GNPTG, EPS8L2, QSOX2, LA16C-431H6.6, DDX54, SPTBN5, VPS9D1, OGFR, SLC2A6, METTL22, RP11-274B21.3, EME2, ABHD15, RP11-266L9.3, GPSM1, PABPC1L, NFKB2, SACK1E, MAP7, ZDHHC8, RPL3P6
